Organism: Schizosaccharomyces pombe
Source: Gene Ontology annotations
Aspect: biological process
Evidence codes: ISS sequence or structural similarity

Genes annotated directly (1):
- bye1: involved in, ISS

GO term: negative regulation of transcription elongation by RNA polymerase II
Any process that stops, prevents, or reduces the frequency, rate or extent of transcription elongation, the extension of an RNA molecule after transcription initiation and promoter clearance by the addition of ribonucleotides, catalyzed by RNA polymerase II.
Identifier: GO:0034244
Synonyms: negative regulation of RNA elongation from RNA polymerase II promoter; negative regulation of transcription elongation from RNA polymerase II promoter
Parent terms: is a negative regulation of DNA-templated transcription, elongation; is a regulation of transcription elongation by RNA polymerase II
Regulates: negatively regulates transcription elongation by RNA polymerase II
